TG(16:0/18:3(6Z,9Z,12Z)/18:3(6Z,9Z,12Z))
Homo sapiens, Harmonizome dataset HMDB Metabolites of Enzymes

Link: http://www.hmdb.ca/metabolites/HMDB44291
Set type: metabolite
Association: protein-metabolite associations by manual literature curation
Measurement: association by literature curation

Genes (34):
- MOGAT1 (monoacylglycerol O-acyltransferase 1)
- LIPF (lipase F, gastric type)
- PNPLA3 (patatin like domain 3, 1-acylglycerol-3-phosphate O-acyltransferase)
- P4HB (prolyl 4-hydroxylase subunit beta)
- PNLIP (pancreatic lipase)
- APOE (apolipoprotein E)
- SLC27A1 (solute carrier family 27 member 1)
- MOGAT2 (monoacylglycerol O-acyltransferase 2)
- CPT1B (carnitine palmitoyltransferase 1B)
- CEL (carboxyl ester lipase)
- CES1 (carboxylesterase 1)
- CETP (cholesteryl ester transfer protein)
- APOC3 (apolipoprotein C3)
- LPL (lipoprotein lipase)
- CD36 (CD36 molecule (CD36 blood group))
- DGAT1 (diacylglycerol O-acyltransferase 1)
- PNPLA4 (patatin like domain 4, phospholipase and triacylglycerol lipase)
- MTTP (microsomal triglyceride transfer protein)
- LIPA (lipase A, lysosomal acid type)
- APOA4 (apolipoprotein A4)
- CPT1A (carnitine palmitoyltransferase 1A)
- PNLIPRP1 (pancreatic lipase related protein 1)
- APOA5 (apolipoprotein A5)
- APOB (apolipoprotein B)
- APOA1 (apolipoprotein A1)
- LIPE (lipase E, hormone sensitive type)
- LIPC (lipase C, hepatic type)
- PLB1 (phospholipase B1)
- LIPG (lipase G, endothelial type)
- PNLIPRP2 (pancreatic lipase related protein 2 (gene/pseudogene))
- MOGAT3 (monoacylglycerol O-acyltransferase 3)
- CPT2 (carnitine palmitoyltransferase 2)
- MGLL (monoglyceride lipase)
- DGAT2 (diacylglycerol O-acyltransferase 2)
